Organism: Homo sapiens
Source: Harmonizome dataset COSMIC Cell Line Gene Mutation Profiles
Set type: cell line
Association: gene-cell line associations by mutation of gene in cell line
Measurement: gene mutation by data aggregation

Genes (525):
SHLD2, NLGN4Y, KPNA4, ADGRL2, SDK1, CCDC102B, MYLK, ARHGEF1, OR14I1, PCDH8, TSPAN10, TCIRG1, KIF3C, CABLES1, NSF, FAF1, TMEM52B, UBXN10, TCEAL4, IGSF9B, NOTCH1, OS9, NAA11, ANKRD7, AKAP3,
TRIO, ADH7, GPR4, MYO18B, TMPRSS4, NPBWR1, CLPX, CEP350, CAMTA1, ADGRL3, MCF2L2, SMPD3, FOXN1, MARS1, NIBAN1, TANK, TAF5, CT47B1, FRY, GOLGA1, RICTOR, OIP5, WDHD1, ATP6V1E2, PRAMEF1,
DCHS1, TMEM132E, MMP15, GAPT, CCR5, RNF44, MCF2L, SERPINH1, OR4C13, TYK2, CADPS, TECPR2, OR6N2, MIB2, ADAM22, QSER1, SLX4, ADAMTSL1, ZFHX4, ZNF827, TP53, QTRT2, ZNF208, APCDD1, PLPP1,
SP7, KIF11, SLC30A3, INO80B, COPB1, IPO5, DCTN1, NRXN2, EP300, SLC20A1, GOLIM4, ARHGAP44, CHD4, TENM4, NEB, FXR2, TNK2, ELMO3, FCGBP, NME7, FAM114A2, MYO5C, MTHFD1, ZNF93, SLC12A4,
NOXA1, SBF1, CRYZ, TXLNB, VWA2, POLE2, ABCB5, VWA3B, TAS2R14, CAB39, HOOK1, ADGRF1, KNL1, NSMAF, NDUFS1, ZSCAN29, CALB1, ERCC6L, SLC6A8, NAP1L6P, PGBD2, TFPT, ZNF283, RAB25, SLITRK1,
CYP2D6, TOE1, CES1, SORD, SLC13A1, MYH7, ADAM10, NAPEPLD, KCNQ4, TTF2, PIK3C2A, PCDH12, CYP3A4, RNASEH2B, CEP19, MERTK, STYXL1, KIF5A, ZNF750, EPB41L3, TNIP3, NPC1, BNC1, ZNF699, INTS1,
CASP8, SMARCAD1, APOL4, NWD2, ITGAX, CLIP4, GLUD1, SMTN, DHX37, RIT2, XRN1, SDCCAG8, PTPRC, PAN2, TUBB6, MAP4, RGS6, UNC79, LRCH1, ZNF878, ICE1, ZNF17, SUPT6H, ADNP, CUL7,
STXBP2, USP34, FOCAD, BPNT1, BRMS1, KIF21B, CDH9, RTL1, DGKH, PIWIL3, MELTF, OVGP1, SDC3, TUBA3C, MAGI1, KMT2A, ZFHX3, CTNNA1, HMCN1, LAMC1, MYO16, ZNF224, GPR158, AUP1, HLA-C,
ANAPC5, PTPN12, DNAH17, SOX5, PHYHD1, MBOAT2, POLR3B, NEFH, RAD51B, THSD7A, NEBL, PROC, EOMES, MED16, THADA, PCDH11Y, TRIM16, ATP6V1G1, SSTR1, TBCD, TUBGCP4, PRUNE1, CALCA, DAPK2, LOXL2,
PF4, OPN4, OR10AG1, SLC2A7, KRTAP10-6, THNSL2, FAM9C, CHST11, SPEN, NUMA1, STARD3, TMEFF2, KRT81, NAXE, CSPP1, KDM8, PKD1L2, ZCCHC13, AMER2, FAM20A, RIMBP3, GRIK4, TSC1, RETSAT, CUX2,
ADCY3, SLITRK2, FBXW7, ZBTB33, SCN2A, CD22, ZNF395, DYM, ZC2HC1C, CTNNBL1, KRT8, OSBP2, COL7A1, STXBP5L, COLGALT2, RGS19, TLE6, CSMD1, AIRE, HPR, USP26, SYNM, MARK1, MMP3, EFCAB5,
C2CD3, ANKRD27, COBLL1, KIAA1671, ZDHHC7, WDR72, OR4F15, SH2D3A, TRIM37, GAREM2, WASH3P, HIPK1, PATJ, ZFPM2, SOAT2, N4BP2L2, SLC47A1, RRAGC, PELP1, ZNF7, LAMA1, CUBN, STAM, BBS7, SKA2,
ANKRD26, PTPA, ROBO4, UBE2E1, DAPK1, MLLT11, CELSR2, NACAD, SKIC8, SASS6, SLC9A9, OR2M5, MYD88, COL5A3, PKD1, PIF1, RGL1, CDH3, ABHD15, MAPK8IP3, SLC12A6, ARHGAP29, NBPF20, CXCR6, HCFC1,
BAZ2B, OR8J1, CARD16, CHD6, SEZ6L, IKZF3, KCNT1, SYT10, ADAMTS17, EPB41L1, DMKN, FARP2, MEOX1, ADGRE2, PSAP, ADCY8, CHD7, SENP5, RFC3, IGLL1, PLCE1, OPLAH, ARL5A, KIF21A, ARID4B,
FAM47E, TMEM200A, CCDC89, FAM110C, POU3F4, KLHDC2, GUCY2D, AKAP9, ZNF239, OR8U1, MED12L, TMEM181, EPPK1, EEFSEC, LNPEP, ZNF417, DVL3, CLEC1B, TRPM1, OBSCN, ATG12, ADGRL4, DDX25, YIPF6, SSH1,
SLAMF8, HEG1, PPM1H, TOX, TRMT13, FOXK2, SPINT1, SCAF8, KIAA0408, OSBPL10, FAT3, BCL2L14, DNAJA1, KIAA1614, INO80E, PLEKHG1, TTC14, ADGRF5, TIMM50, CAMKV, AKT1, H4C13, GDF5, SFTPB, CDC23,
CHRNA1, SLC38A8, COL4A6, DUS2, CELSR3, PHACTR3, ANGPTL6, KLHL29, ZNF229, FOXRED2, ARHGEF33, LAMA4, GTSE1, COL9A3, ZNF621, PPP4R3A, NSUN5, CCHCR1, PPP4R1, IL1RAPL1, IL1RN, ACVRL1, ITFG2, LPIN3, HLA-E,
ARID3B, ZNF835, POTEA, MST1, NHERF1, ITSN2, CSMD3, GRIA1, IRAK4, EXOSC2, MDGA2, SLC4A10, BLTP3B, ELMOD1, PRKDC, COL14A1, ADAMTS6, TMPRSS7, ARHGEF10L, ARHGAP27, AP5Z1, SYCE1L, CCDC18, TENM1, ZNF823,
SETD2, GPRASP2, TMEM237, PDE4DIP, FBXO24, PAPPA2, KMT2E, FLNB, PCDHB1, MBLAC2, XPO4, VWDE, ARHGEF3, CROCC, ELFN1, ATP13A1, UNC13C, SKIC3, KRT39, SUPT3H, JDP2, LRRC40, BLOC1S1, TTN, IQSEC1,
PARP8, CDH26, UGT2A3, ZNF816, CD1B, FAM86C1P, SLC10A2, GSDMD, SEPSECS, ZNF429, RELN, PADI4, EI24, ZNF333, STYXL2, GBA1LP, DRC12, SLC68A1, ZNF667, PCLO, GPC6, H3-4, KCNG4, CEP57, CEBPZ,
MUC17, GARNL3, SLC18A3, LRRC42, STAT4, USP1, PMFBP1, NUDT21, AZIN1, GTF3C1, LTBP3, OTUD7B, GET3, RIMBP2, HEPHL1, KCNA7, PCYT1A, WDR87, UQCRQ, CCND1, PLA2R1, NECAP1, TM9SF4, CDH23, ZNF79

Gene list: TE-12
